GAD Gene-Disease Associations
Organism: Homo sapiens
Source: Harmonizome
Gene-disease associations curated from genetic association studies

CYP1A1 (cyp1a1 genetic polymorphisms; disease cluster belonging to disease group cancer (Genetic Association Database))
SLC6A2, SLC6A3, SLC6A4 (major psychiatric disorders; disease cluster belonging to disease group psych (Genetic Association Database))
PDYN (cocaine dependence or abuse; disease cluster belonging to disease group chemdependency (Genetic Association Database))
TCF7L2 (clinicopathological characteristics of hepatocellular carcinoma; disease cluster belonging to disease group cancer (Genetic Association Database))
CAT, INSR, PPARG, TCF7L2 (glucose intolerance)
SLC6A4 (verbal and figural creative achievement; disease cluster belonging to disease group unknown (Genetic Association Database))
S100A8 (peptic ulcer disease)
VDR (fractures, stress)
HLA-C (marrow graft rejection; disease cluster belonging to disease group other (Genetic Association Database))
HLA-DQB1 (disorders of excessive somnolence; narcolepsy; disease cluster belonging to disease group unknown (Genetic Association Database))
MBD4 (gastrointestinal neoplasms; microsatellite instability; disease cluster belonging to disease group cancer (Genetic Association Database))
PON1 (glucose; paraoxonase-1; disease cluster belonging to disease group metabolic (Genetic Association Database))
APOE, BDNF (disease progression)
APEX1, AS3MT, GSTM1, GSTO2 (arsenic poisoning)
F2, F5, MTHFR, UCP2 (hyperhomocysteinemia; venous thrombosis; disease cluster belonging to disease group metabolic (Genetic Association Database))
AVPR2, CANX (nephrogenic diabetes insipidus; An impaired renal function disease characterized by a complete or partial resistance of the kidneys to vasopressin (ADH). (Human Disease Ontology, DOID_12387))
MAPT (dementia; neuropathy; disease cluster belonging to disease group psych (Genetic Association Database))
LOXL1 (normal tension glaucoma, pigmentary glaucoma and exfoliation glaucoma; disease cluster belonging to disease group vision (Genetic Association Database))
ITPA, TPMT (azathioprine toxicity; disease cluster belonging to disease group pharmacogenomic (Genetic Association Database))
VEGFA (graft vs host disease; neoplasms; disease cluster belonging to disease group cancer (Genetic Association Database))
CLSTN2, WWC1 (memory disorders; prenatal exposure delayed effects; disease cluster belonging to disease group neurological (Genetic Association Database))
HLA-DRB1 (asthma. total ige; disease cluster belonging to disease group immune (Genetic Association Database))
SERPINE1 (metabolic syndrome x; myocardial infarction; disease cluster belonging to disease group metabolic (Genetic Association Database))
CFTR (cholangitis, sclerosing; disease progression; disease cluster belonging to disease group unknown (Genetic Association Database))
HFE, HLA-A, HLA-DRB1 (celiac disease; hemochromatosis; disease cluster belonging to disease group immune (Genetic Association Database))
CYP2C9 (seizures; thrombosis, deep vein; disease cluster belonging to disease group neurological (Genetic Association Database))
ABCA4 (macular degeneration; stargardt disease; disease cluster belonging to disease group vision (Genetic Association Database))
MPZ (hereditary stomatocytosis.)
SLC9A6, UBE3A (angelman syndrome; OMIM mapping confirmed by DO. [SN]. (Human Disease Ontology, DOID_1932))
ATOX1, ATP7B, HFE, PRNP (hepatolenticular degeneration; OMIM mapping confirmed by DO. [SN]. (Human Disease Ontology, DOID_893))
